# generation of neurons (GO:0048699)

Organism: Drosophila melanogaster
Source: FlyEnrichr library GO Biological Process 2018
Set type: genes annotated to a Gene Ontology biological process

Genes (53):
- Abl (Abl tyrosine kinase)
- ac (achaete)
- aop (anterior open)
- aurA (aurora A)
- barc (barricade)
- brat (brain tumor)
- cas (castor)
- CG45105 (uncharacterized protein)
- cwo (clockwork orange)
- dac (dachshund)
- dati (datilografo)
- dpn (deadpan)
- E(spl)m3-HLH (Enhancer of split m3, helix-loop-helix)
- E(spl)m5-HLH (Enhancer of split m5, helix-loop-helix)
- E(spl)m7-HLH (Enhancer of split m7, helix-loop-helix)
- E(spl)m8-HLH (Enhancer of split m8, helix-loop-helix)
- E(spl)mbeta-HLH (Enhancer of split mbeta, helix-loop-helix)
- E(spl)mdelta-HLH (Enhancer of split mdelta, helix-loop-helix)
- E(spl)mgamma-HLH (Enhancer of split mgamma, helix-loop-helix)
- emc (extra macrochaetae)
- erm (earmuff)
- ey (eyeless)
- Fer2 (48 related 2)
- gcm (glial cells missing)
- gcm2 (gcm2)
- hb (hunchback)
- Hem (HEM-protein)
- Hey (Hairy/E(spl)-related with YRPW motif)
- HGTX (HGTX)
- hry (hairy)
- l(1)sc (lethal of scute)
- mdlc (midlife crisis)
- N (Notch)
- numb (numb)
- p53 (p53)
- pdm2 (POU domain protein 2)
- pnt (pointed)
- pros (prospero)
- Rcc1 (Regulator of chromosome condensation 1)
- robo2 (roundabout 2)
- sc (scute)
- SCAR (SCAR)
- Sidpn (similar to Deadpan)
- sli (slit)
- SmD3 (Small ribonucleoprotein particle protein SmD3)
- unk (unkempt)
- wg (wingless)
- Wnt10 (Wnt oncogene analog 10)
- Wnt2 (Wnt oncogene analog 2)
- Wnt4 (Wnt oncogene analog 4)
- Wnt5 (Wnt oncogene analog 5)
- Wnt6 (Wnt oncogene analog 6)
- wntD (wnt inhibitor of Dorsal)
